Transcription factor: NR2F2 (nuclear receptor subfamily 2 group F member 2)
Species: Homo sapiens
Database: ChEA3 tissue library, fibroblast
Content: genes co-expressed with the factor in samples of this tissue

Co-expressed genes (300):
WNK4, RP11-384B12.2, RP11-587P21.1, RP11-526K21.2, RP3-481F12.1, RP11-221H10.1, MTND5P24, RP11-686D22.7, CYB5R5, RP11-74D7.1, TGM3, HMGN2P34, CASP9, RP13-685P2.8, FZD2, TMEM214, RPL39P40, POMGNT2, KCNJ14, RP11-123K3.4, TFAP2A, TMCO4, HOXA11, TBX3, RP11-291O7.1,
ARGFXP2, TRIM32, ERV3-1, STK3, CYB5AP4, AC007040.11, FRMD4A, ZNF7, FYTTD1, HMGA2, PTPN1, LRP5L, GATA2, SPOCD1, FBLIM1, CNN3P1, ZNF433, DCBLD1, PIGC, SMAD3, TXNP6, OR2B2, RP11-58A11.2, HMGB1P3, SIM1,
MNT, OXTR, SLMAP, TLE4, IGF2BP2, CTD-2583A14.11, CSTF1, CCDC200, POLE3, SRIP2, TNS3, THSD4, NANP, PEAR1, RAI1, PRAG1, CITED2, PAPSS2, LARP4B, NEXN, ZNF211, ST3GAL6, IER5, MEIS2, LCN9,
ZNF37BP, TSHZ1, CPT1C, SLC35B1, COX11P1, MBOAT7, TOR4A, NDUFB4P1, HEXIM1, VEGFC, WDR91, MPHOSPH10, HOXA13, ZBTB7A, ZNHIT6, XRRA1, TBX5, TEAD3, NR2F1, BTBD19, EPHA2, AR, ADH5P3, RBMS2, CCNK,
PRPF38B, CTD-2033A16.2, PRKCA, CNTNAP1, AFF3, RRP12, MTATP6P1, DENND2B, CREB3L2, ARMC9, ACTN1, RUNX1, LOXL2, LASP1, PRKACA, PAX3, C17orf107, CCDC57, AMY2B, RP11-956A19.1, ITGA3, DUSP5, SH2B3, USP53, PELO,
MAP3K14, PLEKHA2, NFAT5, FOXF2, SPRED3, RP11-132G19.3, EHD3, NPAS2, CCN1, MAB21L1, MYH9, C18orf54, CCDC71L, WI2-89927D4.1, WWP2, RAI14, SDHAP1, AC069542.1, ACTR1B, NCOA6, PTMS, MAP4, ATP2B4, IGHVII-30-43, ORAI2,
ADAMTS1, SLIT2, ENTREP3, ARHGEF17, AL691477.1, HNRNPUL2, SLC24A1, CANT1, ACTN4, CRIM1, RAB5B, SLC9A1, DLGAP4, AJUBA, ATF6B, RP11-91P24.1, ST6GAL2, MT-ND1, CSNK1D, AC016894.1, IRAG1, ATN1, CHAMP1, CTB-159G17.3, PXN,
MT-ATP8, ZFP36L1, MAML2, CKAP4, L1CAM, DLG1, HERC4, MIDN, OR52K3P, TSPAN5, BMS1P19, PTGR3, FHL1, ASAP1, SPEG, NKAPD1, TTYH3, GTPBP4, AC005086.2, ARHGAP23, RNPC3, MYLK, INPP4B, SLC16A3, LRTOMT,
FOXC2, AC090154.1, SYNRG, MAVS, CAMK2N1, PLEKHG2, CDAN1, AL645728.1, PLAC8, ZNF189, TGOLN2, ZNF655, CAVIN1, RPS4Y1, CDC42P1, F2RL2, BCAR1, SSTR1, WNT5A, AL356289.1, AC005300.5, AC093826.1, SPACA6, MED15, CREBBP,
FMN2, IGKV1OR-2, FEZ2, SMC5, TPBG, FAM13B, MECP2, ZNF703, EIF1AY, RP11-1174L13.2, PCBP2, AHI1, COL1A1, DMWD, TDG, CEACAM22P, RGS4, CALD1, FBRS, CPA4, DZIP1, TSC22D2, EHD2, SOX12, APOLD1,
FANCF, ZYX, NUMBL, MAP6D1, IER5L, MT-CO2, SH3BP2, BET1L, CAMTA2, NPRL3, PCGF2, MAB21L2, RINT1, MYO5A, EXT1, AC131263.1, MYPN, TOP1, SPPL3, CPLANE1, EIF5B, ASXL1, COL4A2, FAM43A, BRD4,
NECTIN4-AS1, ANKRD52, MTCL2, MYADM, C1QTNF2, TRNP1, DENND1A, NUP58, TCIM, RPL23AP16, GNA12, UACA, ZDHHC8, NRIP2, XXBAC-BCX105D18.9, ZFAND3, ARRDC4, TGFB2, TOX2, CIDEA, NKX6-2, PRR19, AGRN, LRCH4, YY2
